LINC02236
Homo sapiens, Enrichr library lncHUB lncRNA Co-Expression

Set type: genes whose expression correlates most with the named gene across public RNA-seq samples
Resource: https://amp.pharm.mssm.edu/lnchub/

Genes (100):
- TGFA (transforming growth factor alpha)
- DDB2 (damage specific DNA binding protein 2)
- SPATS2L (spermatogenesis associated serine rich 2 like)
- RIMKLA (ribosomal modification protein rimK like family member A)
- NCEH1 (neutral cholesterol ester hydrolase 1)
- NFE2L1 (NFE2 like bZIP transcription factor 1)
- SLC2A9 (solute carrier family 2 member 9)
- RAB11FIP5 (RAB11 family interacting protein 5)
- LYG1 (lysozyme g1)
- DAB2 (DAB adaptor protein 2)
- NSUN2 (NOP2/Sun RNA methyltransferase 2)
- TMCC1 (transmembrane and coiled-coil domain family 1)
- ALDOA (aldolase, fructose-bisphosphate A)
- PGAM4 (phosphoglycerate mutase family member 4)
- SEMA5B (semaphorin 5B)
- PPP2R3A (protein phosphatase 2 regulatory subunit B''alpha)
- SLC16A4 (solute carrier family 16 member 4)
- CLTRN (collectrin, amino acid transport regulator)
- HAVCR1 (hepatitis A virus cellular receptor 1)
- MTRR (5-methyltetrahydrofolate-homocysteine methyltransferase reductase)
- ENPEP (glutamyl aminopeptidase)
- RIT1 (Ras like without CAAX 1)
- EGLN3 (egl-9 family hypoxia inducible factor 3)
- WDR91 (WD repeat domain 91)
- GAL3ST1 (galactose-3-O-sulfotransferase 1)
- SEC14L6 (SEC14 like lipid binding 6)
- NOL3 (nucleolar protein 3)
- SLC28A1 (solute carrier family 28 member 1)
- SLC15A4 (solute carrier family 15 member 4)
- HSD3B7 (hydroxy-delta-5-steroid dehydrogenase, 3 beta- and steroid delta-isomerase 7)
- SLCO4C1 (solute carrier organic anion transporter family member 4C1)
- CPNE8 (copine 8)
- PREPL (prolyl endopeptidase like)
- IRX3 (iroquois homeobox 3)
- TNIP1 (TNFAIP3 interacting protein 1)
- ARHGEF28 (Rho guanine nucleotide exchange factor 28)
- FBXO17 (F-box protein 17)
- SPAG4 (sperm associated antigen 4)
- ENPP3 (ectonucleotide pyrophosphatase/phosphodiesterase 3)
- PNCK (pregnancy up-regulated nonubiquitous CaM kinase)
- TLR3 (toll like receptor 3)
- IMPA2 (inositol monophosphatase 2)
- PLEKHA1 (pleckstrin homology domain containing A1)
- PKM (pyruvate kinase M1/2)
- SLC6A8 (solute carrier family 6 member 8)
- CYREN (cell cycle regulator of NHEJ)
- PFKP (phosphofructokinase, platelet)
- CDH6 (cadherin 6)
- TRABD2B (TraB domain containing 2B)
- HNF1B (HNF1 homeobox B)
- PGK1 (phosphoglycerate kinase 1)
- FLOT2 (flotillin 2)
- SLC3A1 (solute carrier family 3 member 1)
- FBXO16 (F-box protein 16)
- COXFA4L2 (cytochrome c oxidase hypoxia associated subunit FA4L2)
- GALNT14 (polypeptide N-acetylgalactosaminyltransferase 14)
- CCDC198 (coiled-coil domain containing 198)
- LDAF1 (lipid droplet assembly factor 1)
- DDIT4 (DNA damage inducible transcript 4)
- CDK18 (cyclin dependent kinase 18)
- POFUT4 (protein O-fucosyltransferase 4)
- UGT2A3 (UDP glucuronosyltransferase family 2 member A3)
- TMEM200A (transmembrane protein 200A)
- TCN2 (transcobalamin 2)
- TM7SF3 (transmembrane 7 superfamily member 3)
- EDARADD (EDAR associated via death domain)
- INSIG2 (insulin induced gene 2)
- SLC16A3 (solute carrier family 16 member 3)
- CCDC127 (coiled-coil domain containing 127)
- VCAM1 (vascular cell adhesion molecule 1)
- OSMR (oncostatin M receptor)
- KCNS3 (potassium voltage-gated channel modifier subfamily S member 3)
- ANXA4 (annexin A4)
- TNFRSF10B (TNF receptor superfamily member 10b)
- NDRG1 (N-myc downstream regulated 1)
- IKBIP (IKBKB interacting protein)
- ALPK2 (alpha kinase 2)
- QRFPR (pyroglutamylated RFamide peptide receptor)
- PTER (phosphotriesterase related)
- FGF11 (fibroblast growth factor 11)
- BIVM (basic, immunoglobulin-like variable motif containing)
- SNX29 (sorting nexin 29)
- KRABD3 (KRAB domain containing 3)
- ENO1 (enolase 1)
- ZNF395 (zinc finger protein 395)
- CNDP2 (carnosine dipeptidase 2)
- PGAM1 (phosphoglycerate mutase 1)
- GALNT11 (polypeptide N-acetylgalactosaminyltransferase 11)
- FASTKD3 (FASTK mitochondrial RNA regulator 3)
- TENT4A (terminal nucleotidyltransferase 4A)
- BICC1 (BicC family RNA binding protein 1)
- SLC22A2 (solute carrier family 22 member 2)
- PDZK1IP1 (PDZK1 interacting protein 1)
- HOXC10 (homeobox C10)
- HILPDA (hypoxia inducible lipid droplet associated)
- TMEM140 (transmembrane protein 140)
- PKHD1 (PKHD1 ciliary IPT domain containing fibrocystin/polyductin)
- ANKRD33B (ankyrin repeat domain 33B)
- MYO3A (myosin IIIA)
- BNIP3L (BCL2 interacting protein 3 like)
